clavicle cartilage condensation
Mus musculus, Alliance of Genome Resources curated wild-type expression

Identifier: EMAPA:18342
Parent terms: is a pectoral-thoracic cartilage condensation; part of thoracic segment skeleton
Aspect: anatomical structure

Genes expressed here (12):
- Acan (aggrecan): (TS22, RNA in situ) PMID:9286593
- Ca8 (carbonic anhydrase 8): (TS22, RNA in situ) PMID:17626619
- Col10a1 (collagen, type X, alpha 1): (TS22, RNA in situ) PMID:9286593
- Col1a1 (collagen, type I, alpha 1): (TS22, RNA in situ) PMID:9286593
- Col2a1 (collagen, type II, alpha 1): (TS22, RNA in situ) PMID:9286593
- Lum (lumican): (TS22, immunohistochemistry) PMID:12128073
- Mmp9 (matrix metallopeptidase 9): (TS22, RNA in situ) PMID:8132709
- Pth1r (parathyroid hormone 1 receptor): (TS22, RNA in situ) PMID:7524627
- S1pr3 (sphingosine-1-phosphate receptor 3): (TS22, RNA in situ) PMID:11443127
- Sh3pxd2b (SH3 and PX domains 2B): (TS22, RNA in situ) PMID:20137777
- Sox9 (SRY (sex determining region Y)-box 9): (TS22, immunohistochemistry) PMID:35557949
- Spp1 (secreted phosphoprotein 1): (TS22, RNA in situ) PMID:9286593
